Organism: Homo sapiens
Source: miEAA, miRTarBase mature

microRNAs (1):
- hsa-miR-24-3p

microRNA set: ACD
